Organism: Mus musculus
Source: DoRothEA
Confidence scale: A (highest, curated) to E (lowest, predicted from motifs or co-expression)

Confidence A, negative mode of regulation (16):
- Il1a (interleukin 1 alpha)
- Akt1 (Akt serine/threonine kinase 1)
- Thbd (thrombomodulin)
- Pgr (progesterone receptor)
- Bax (BCL2-associated X protein)
- Col2a1 (collagen, type II, alpha 1)
- Fn1 (fibronectin 1)
- Trib3 (tribbles pseudokinase 3)
- Bnip3 (BCL2/adenovirus E1B interacting protein 3)
- Pck2 (phosphoenolpyruvate carboxykinase 2 (mitochondrial))
- Ppard (peroxisome proliferator activator receptor delta)
- Timp1 (tissue inhibitor of metalloproteinase 1)
- Ar (androgen receptor)
- Egr1 (early growth response 1)
- Col1a2 (collagen, type I, alpha 2)
- Col1a1 (collagen, type I, alpha 1)

Confidence A, positive mode of regulation (150):
F3 Mmp9 Ifna13 Ifna5 Tnfaip3 Amh Bcl2a1a Mill1 Il4 Nfkbia Cd40 Fgf8 Klk1b26 Crhr1 Hif1a Ncam1 Bcl2 Ifnb1 Klk1 Abcb1a Mat2a Nos2 Bcl2a1b Vcam1 Nr4a1
Plau Klk1b4 Ifna2 S100a6 Nolc1 Ptx3 Ccl11 Ifna12 Csf2 Plaur Gstp2 Klk1b11 Gata3 Elf3 Birc5 Cxcr4 Il10 Ifna9 Il18 Tnc Abcb1b Klk1b24 Cd86 Bcl2a1d Cflar
Il23a Klk1b3 Sod2 Il2ra Mmp2 Ifna14 Gadd45g Cftr Mill2 Vegfd Ccl4 Klk1b5 Klk1b27 Klk1b16 Ptpn13 Pthlh Icam1 Traf2 Fcgrt Sirt1 Ccl5 Il1b Klk1b21 Cd40lg Nfkb1
Snai1 Myc Cdk4 Il2 Epas1 Il12a Ccr5 Tnf Vegfa Ifna15 Klk1b9 Traf1 Xiap Ebi3 Ripk2 Birc3 Cr2 Ifna1 Nos3 Cd83 Ifna7 Slc25a27 Bcl3 Klk1b22 Cd69
Nfkb2 Irf4 Trp53 Mcl1 Egfr Sele Cdkn1a Irf1 Ier3 Mmp3 Il17c Bcl2a1c Ifna11 Il12b Bcl2l1 Hdac1 Klk1b1 Ptgs2 Ifng Ifnab Pigr Csf1 Birc2 Klk1b8 Agt
Brca2 Mmp10 Gstp1 Ifna16 Edn1 Ifna4 Il6 Serpine1 Optn Ager Mmp14 Ppara Socs3 Ccl2 Wt1 Cdk6 Ctsb Ccnd1 Ccl3 Ccl20 Tbx21 Irf7 Ifna6 Cxcl10 Cd74

Transcription factor: Rela (Rela proto-oncogene, NFKB subunit)
